microRNA set: Diabetic Nephropathies
Species: Homo sapiens
Database: miEAA, miRWalk Diseases mature

microRNAs (4):
hsa-miR-21-5p, hsa-miR-29a-3p, hsa-miR-328-3p, hsa-miR-377-3p
